Organism: Rattus norvegicus
Source: miEAA, GO Annotations indirect mature

microRNAs (2):
- rno-miR-34a-3p
- rno-miR-34a-5p

microRNA set: negative regulation of pro-B cell differentiation (GO:2000974)
